Organism: Homo sapiens
Source: Gene Ontology annotations
Aspect: cellular component
Evidence codes: IBA biological aspect of ancestor; IDA direct assay; IEA electronic annotation; ISS sequence or structural similarity

Genes annotated directly (22):
- GTF2B (general transcription factor IIB): is active in, IEA
- CDCA2 (cell division cycle associated 2): is active in, IBA
- CTCF (CCCTC-binding factor): located in, IDA PMID:16107875
- FANCD2 (FA complementation group D2): is active in, IBA | located in, IEA
- CHAMP1: located in, IDA PMID:21063390
- AURKC (aurora kinase C): located in, IDA PMID:15670791
- MKI67 (marker of proliferation Ki-67): is active in, IDA PMID:27362226; IDA PMID:28935370; IDA PMID:32879492; IDA PMID:35513709; 2 more
- HMGB1 (high mobility group box 1): located in, IDA PMID:12925773; IEA
- RIF1 (replication timing regulatory factor 1): located in, IDA PMID:15583028
- ESRRB (estrogen related receptor beta): located in, ISS
- TUBA1A (tubulin alpha 1a): is active in, IEA
- SMARCA5 (SNF2 related chromatin remodeling ATPase 5): located in, IDA PMID:12972596
- SMC2 (structural maintenance of chromosomes 2): is active in, IBA | located in, IDA PMID:12589063; IEA
- L3MBTL1 (L3MBTL histone methyl-lysine binding protein 1): located in, IDA PMID:10445843
- RAD51 (RAD51 recombinase): located in, ISS; IEA
- HMGB2 (high mobility group box 2): located in, IDA PMID:12925773; IEA
- NCAPD2 (non-SMC condensin I complex subunit D2): located in, IDA PMID:12138188
- NCAPG (non-SMC condensin I complex subunit G): is active in, IBA | located in, IEA
- SETMAR (SET and mariner transposase domain methyltransferase): colocalizes with, IDA PMID:18790802; IBA
- BANF2 (BANF family member 2): is active in, IBA
- BANF1 (barrier to autointegration nuclear assembly factor 1): is active in, IDA PMID:28841419; IBA | located in, IEA
- LIG4 (DNA ligase 4): located in, IDA PMID:12589063

Genes annotated directly: located in, IEA (13):
BAZ1B REC8 MACROH2A1 MLH1 CDK2 TOP3B NEK2 BRCA1 RPA1 MSH4 AKAP8 TOP2A HMGB1P1

Shown not to apply (1):
- XRCC4 (X-ray repair cross complementing 4): located in, IDA PMID:12589063

Further genes annotated to more specific terms (243):
NDC80 RASSF2 HUS1B CDC20 ZWINT CENPQ RAD50 SYCP2L RAD9A SHOC1 MIS12 SYCE3 PRP4K NCAPH SMARCC1 TEX11 SUN2 DYNLT3 CBX5 CLASP1 CENPE KAT8 CHMP7 CENPT C14orf39
ANAPC16 MTCL1 CEBPB H3Y1 SPAG5 SMARCC2 KAT5 CHMP6 EID3 SLF1 BUB3 SYCE1 SMARCE1 PLK5 TTN CENPU KIF22 STAG3 ITGB3BP CENPW CLIP1 AURKA CENPM PMF1 PBRM1
SMC5 AGO3 RRS1 CHMP5 CHMP4B AHCTF1 RNF212B NUP98 RAD1 CENPH TUBG1 NSMCE2 MEAF6 RAD9B SMC1A H3-5 TPR SMC1B SPC24 SS18L1 RANGAP1 NUP85 CHMP4C CENPI CENPC
ARID2 TEX12 HSF1 CDX2 REC114 ACTB RCC1 IHO1 KASH5 CCNB1IP1 KIF2C TEX14 SMC4 CCNB1 DYNC1LI1 DYNLL1 BOD1 PLK3 MEI4 BLM PHF10 NUP43 PLK1 SUGT1 RSPH1
DNMT3L CENPV ACTL6B MAD2L1 FBXO28 NSMCE1 APC RNF212 C1orf146 CHMP1A SYCP2 BRD4 SMARCA4 AURKB NCAPD3 NUP37 PLK2 M1AP FIRRM HNRNPU SMARCD2 SMC6 DCTN4 PPP1R12A SEH1L
BRD7 ACTL6A FKBP6 CHMP1B MEIKIN H3-4 MTBP SYCE1L FAM9B HSPA2 H3-7 KNTC1 RAD21 NSL1 CHMP3 PSMC3IP NDEL1 ZWILCH NCAPG2 CBX3 TOPBP1 HORMAD2 CENPP CENPB H3Y2
NOL6 KIF18A NUF2 TTK CHMP4A SKA3 WAPL INCENP CHMP4BP1 ADD3 RGS12 NIFK NSMCE4A CENPA FBXW11 KNL1 CENPX NUP133 SMARCB1 BIRC5 HORMAD1 SYN1 CKAP5 PHF2 CENPF
PAFAH1B1 H2AX SUMO3 SPDL1 CENPK ORC2 UBE2I DYNC1LI2 CLASP2 CHMP2A DMC1 CENPN PSEN1 SIN3A CENPL NUP160 PINX1 DCTN1 KIFAP3 HJURP FAM9C SGO1 SLF2 BUB1 BRCA2
NSMCE3 SPOUT1 CHMP2B SMC3 DCTN2 CHEK1 SEC13 ZW10 SPC25 GPATCH11 SKA2 SMARCD1 CENPS CDT1 SUV39H1 P3H4 ZNF207 LRWD1 ATRX TP53BP1 SKA1 H3-3A TRAPPC12 SYCE2 MAD1L1
HUS1 FAM9A PSEN2 LRPPRC XPO1 KNSTRN BUB1B DSN1 NDE1 SGO2 SYCP3 DYNC1I1 ZNF276 NUP107 CENPO KMT5C KAT2B SYCP1

GO term: condensed chromosome
A highly compacted molecule of DNA and associated proteins resulting in a cytologically distinct structure.
Identifier: GO:0000793
Parent terms: is a chromosome
Child terms with annotated genes: condensed chromosome, centromeric region (174); condensed nuclear chromosome (82); Smc5-Smc6 complex (9)
